# pharyngeal system development

Organism: Mus musculus
Source: Gene Ontology annotations
Aspect: biological process
Evidence codes: IDA direct assay; IEA electronic annotation; IEP expression pattern; IGI genetic interaction; IMP mutant phenotype; ISO sequence orthology; ISS sequence or structural similarity

The process whose specific outcome is the progression of the pharyngeal system over time, from its formation to the mature structure. The pharyngeal system is a transient embryonic complex that is specific to vertebrates. It comprises the pharyngeal arches, bulges of tissues of mesoderm and neural crest derivation through which pass nerves and pharyngeal arch arteries. The arches are separated internally by pharyngeal pouches, evaginations of foregut endoderm, and externally by pharyngeal clefts, invaginations of surface ectoderm. The development of the system ends when the structure it contributes to are forming: the thymus, thyroid, parathyroids, maxilla, mandible, aortic arch, cardiac outflow tract, external and middle ear.

Genes annotated directly (21):
- Eya1 (EYA transcriptional coactivator and phosphatase 1): acts upstream of or within, IMP (results in development of branchial arch) PMID:21364285
- Acvr1 (activin A receptor, type 1): acts upstream of or within, IMP (results in development of branchial arch artery) PMID:17078885
- Six4 (sine oculis-related homeobox 4): involved in, IMP PMID:16530750
- Bmp5 (bone morphogenetic protein 5): involved in, IGI with Bmp7 PMID:10079236
- Fgf8 (fibroblast growth factor 8): acts upstream of or within, IGI with Six1 (results in development of branchial arch) PMID:21364285; IGI with Eya1 (results in development of branchial arch) PMID:21364285; IGI with Tbx1 (results in development of branchial arch) PMID:21364285
- Foxi3 (forkhead box I3): involved in, IMP PMID:24650709; IMP PMID:37041148; ISO
- Tgfbr1 (transforming growth factor, beta receptor I): acts upstream of or within, IMP (results in development of pharynx) PMID:17078885
- Plxna2 (plexin A2): involved in, IEP PMID:19666519
- Gata3 (GATA binding protein 3): involved in, IMP PMID:18955134
- Nkx2-6 (NK2 homeobox 6): acts upstream of or within, IGI with Nkx2-5 (results in development of pharynx epithelium) PMID:11390666 | involved in, IEP PMID:9486544; IEP PMID:9545560; IEP PMID:9621431
- Tbx2 (T-box 2): involved in, IMP PMID:15459098
- Nkx3-1 (NK3 homeobox 1): involved in, IEP PMID:9621431
- Isl1 (ISL1 transcription factor, LIM/homeodomain): involved in, IGI with Ctnnb1 PMID:17519333
- Ptch1 (patched 1): involved in, IEA; ISO
- Bmp7 (bone morphogenetic protein 7): involved in, IGI with Bmp5 PMID:10079236
- Ripply3 (ripply transcriptional repressor 3): involved in, IMP PMID:21177346
- Ece1 (endothelin converting enzyme 1): acts upstream of or within, IMP PMID:12950083
- Tbx1 (T-box 1): acts upstream of or within, IMP (results in development of branchial arch) PMID:16141220; IGI with Six1 (results in development of branchial arch) PMID:21364285; IGI with Eya1 (results in development of branchial arch) PMID:21364285; IGI with Fgf8 (results in development of branchial arch) PMID:21364285 | involved in, IMP PMID:21177346; ISO; ISS PMID:9268629
- Six1 (sine oculis-related homeobox 1): acts upstream of or within, IGI with Eya1 (results in development of branchial arch) PMID:21364285; IGI with Tbx1 (results in development of branchial arch) PMID:21364285; IGI with Fgf8 (results in development of branchial arch) PMID:21364285 | involved in, IMP PMID:16530750
- Nkx2-5 (NK2 homeobox 5): acts upstream of or within, IGI with Nkx2-6 (results in development of pharynx epithelium) PMID:11390666
- Hoxa2 (homeobox A2): involved in, IDA PMID:25889273

Further genes annotated to more specific terms (13):
Ednra, Megf8, Smarca4, Bmpr2, Bmpr1a, Bmp4, Tgfb2, Hes1, Nog, Edn1, Adgrf5, Folr1, Adgrf4

Identifier: GO:0060037
Parent terms: is a system development; is a animal gross anatomical part developmental process; part of chordate embryonic development
Child terms with annotated genes: pharyngeal arch artery morphogenesis (13)
